Organism: Caenorhabditis elegans
Source: WormEnrichr library GO Biological Process AutoRIF Predicted zscore
Set type: genes predicted for the term from their co-expression with genes already linked to it

Genes (199):
abts-3, acr-12, acy-1, acy-2, aex-3, agr-1, apt-9, aptf-1, arcp-1, arl-3, ast-1, atgp-1, B0198.3, bbs-1, bbs-2, bbs-8, bbs-9, bug-1, C29H12.6, C33A12.4, C35E7.4, C56G2.4, cab-1, cah-2, calf-1,
ccb-1, ccdc-149, cdka-1, ceh-24, ceh-31, ceh-6, cest-19, cha-1, che-11, che-12, che-2, che-3, cka-2, clh-2, clip-1, cmk-1, cpna-5, ctbp-1, cutl-26, daf-10, daf-19, del-2, DH11.5, dma-1, dop-5,
dyf-1, dyf-13, dyf-18, dyf-2, dyf-6, egl-2, egl-30, exc-7, exp-2, F07A5.4, F10E7.9, F13E9.11, F21C10.3, F26E4.3, F28E10.1, F42C5.9, F47G4.4, F53C3.5, F54E4.3, F54G2.1, F57C7.4, fmil-1, frm-3, frm-8, frpr-9,
gar-2, gcy-8, glc-3, glr-1, glr-5, gogo-1, gpa-7, gpr-158, H10D18.1, H10E21.5, ift-139, ift-74, inpp-1, jip-1, jkk-1, jnk-1, K02F2.5, K04F10.2, K05F1.6, K09F5.6, kcnl-1, kcnl-3, kin-29, klp-13, kvs-2,
lad-2, ldb-1, lgc-20, lgc-39, lgc-4, lge-1, lim-4, lin-11, lntl-1, madd-4, mapk-15, marc-5, max-1, mec-7, mfsd-6, mig-39, mks-3, mpz-1, nca-2, nep-21, nhr-1, nlr-1, nrx-1, osm-12, osm-5,
pghm-1, pitp-1, plc-1, plx-2, ppm-1.H, ptp-1, ptp-3, ptr-5, qui-1, rbf-1, rgs-1, rgs-6, rhgf-1, rhgf-2, ric-19, rrc-1, sad-1, shk-1, slo-1, snt-4, sol-1, sphr-1, sre-23, syd-1, syd-9,
syg-1, T06G6.3, T28D6.4, T28D6.5, tag-180, tbc-16, tbc-18, tbc-7, tmem-132, trk-1, twf-2, tyra-3, ubc-17, ugt-56, unc-1, unc-10, unc-115, unc-13, unc-14, unc-18, unc-2, unc-24, unc-3, unc-30, unc-36,
unc-41, unc-43, unc-73, unc-79, unc-80, unc-86, vab-3, W03G11.4, Y102A11A.9, Y106G6G.2, Y43F8C.3, Y54G2A.26, Y64G10A.7, Y67A10A.7, Y73F8A.5, Y9C2UA.1, zag-1, zchc-1A, zfh-2, zig-8, ZK265.7, ZK287.1, ZK813.5, znf-474

Gene set: transport along microtubule (GO:0010970)
